Organism: Homo sapiens
Source: DISEASES (Jensen lab), knowledge channel; confidence from 1 to 5

Genes annotated directly: confidence 5, MedlinePlus (7):
ALK, BARD1, ERBB2, KIF1B, LMO1, MYCN, PHOX2B

Term: ICD10:C47
